Organism: Homo sapiens
Source: Rat Genome Database disease ontology annotations
Evidence codes: EXP inferred from experiment; IDA direct assay; ISO sequence orthology

Genes annotated directly (25):
- SERPINC1 (serpin family C member 1): treatment, IDA PMID:20047080
- JUN (Jun proto-oncogene, AP-1 transcription factor subunit): EXP from CTD PMID:24039931
- IL6 (interleukin 6): EXP from CTD PMID:24039931
- BECN1 (beclin 1): ISO PMID:20823696
- HSPA4: ISO PMID:22245947
- FOS (Fos proto-oncogene, AP-1 transcription factor subunit): EXP from CTD PMID:24039931
- ALPL (alkaline phosphatase, biomineralization associated): EXP from CTD PMID:16878031
- PROC (protein C, inactivator of coagulation factors Va and VIIIa): treatment, IDA PMID:16715032
- RELA (RELA proto-oncogene, NF-kB subunit): EXP from CTD PMID:24039931
- NOS1 (nitric oxide synthase 1): ISO PMID:16950411
- RELB (RELB proto-oncogene, NF-kB subunit): EXP from CTD PMID:24039931
- NFKB1 (nuclear factor kappa B subunit 1): EXP from CTD PMID:24039931
- REL (REL proto-oncogene, NF-kB subunit): EXP from CTD PMID:24039931
- IL11RA (interleukin 11 receptor subunit alpha): ISO from CTD PMID:24039931
- THBD (thrombomodulin): IDA PMID:20160670
- IL1A (interleukin 1 alpha): EXP from CTD PMID:24039931; ISO PMID:19295493
- TNF (tumor necrosis factor): EXP from CTD PMID:16878031
- HSF1: treatment, ISO PMID:23219797
- IL1B (interleukin 1 beta): EXP from CTD PMID:24039931 | treatment, ISO PMID:10970434
- GPT (glutamic--pyruvic transaminase): treatment, ISO PMID:25411796
- RYR1 (ryanodine receptor 1): treatment, ISO PMID:34257294
- IL10 (interleukin 10): EXP from CTD PMID:24039931
- IL6R (interleukin 6 receptor): ISO from CTD PMID:24039931
- NFKB2 (nuclear factor kappa B subunit 2): EXP from CTD PMID:24039931
- HMGB1 (high mobility group box 1): treatment, ISO PMID:20047080

Disease: Heat Stroke
A condition caused by the failure of body to dissipate heat in an excessively hot environment or during PHYSICAL EXERTION in a hot environment. Contrast to HEAT EXHAUSTION, the body temperature in heat stroke patient is dangerously high with red, hot skin accompanied by DELUSIONS; CONVULSIONS; or COMA. It can be a life-threatening emergency and is most common in infants and the elderly.
Identifier: DOID:9004649
Synonyms: Heatstroke; Heat Strokes; Heatstrokes
Parent terms: is a Heat Stress Disorders
